NPR1 (natriuretic peptide receptor 1)
Homo sapiens, KEA3, ARCHS4.coexp library

Content: genes co-expressed with the kinase across public RNA-seq samples

Co-expressed genes (300):
FBLN2, PLVAP, AGTR1, ALDH2, ECHDC3, RARRES2, PDGFRB, KCTD12, LRRC32, PCYOX1, PCDH12, ADIPOQ, CIDEA, SORBS3, GSN, PLXND1, SAA1, EPAS1, ADRA2A, TGFBR2, TIE1, LAMB2, TNS2, FHL1, LEP,
PLPP1, SMAD6, MAP3K6, CLEC14A, HSPG2, SERPINF1, FSTL3, SNX33, VKORC1L1, ITGA7, PODN, ACO1, ADGRL4, FLT4, HSPB7, CD1A, KDR, ZNF219, RDH5, PPP1R1A, INF2, TNN, FZD4, GABRE, HTRA3,
CD151, C1S, HSPA12B, TSKU, SCARA5, JCAD, TNMD, SPTBN1, TNXB, COL18A1, PKDCC, WNT11, LMOD1, PLAAT5, ITGA1, TIMP4, MGLL, C1QTNF1, ARHGEF17, PRXL2A, PARVA, LPL, HSPB6, PHLDB1, CDC42BPB,
MMRN2, FAH, EGFL6, G0S2, CDKN2C, PECAM1, SLC27A3, LIPE, ANXA6, SH3D19, PLAAT3, PTPRF, CAVIN1, ADAMTS15, CAV1, TBC1D2B, CYB5R3, ACVRL1, RHOQ, CDH5, LTBP4, RASIP1, IRX6, TRARG1, SH3BP5,
ATOH8, RAMP2, CILP, GPAM, COL4A2, CCDC69, RHOB, TNS1, CLEC3B, ECM2, CHRDL1, ANO6, SLC19A3, CPS1, MYL9, MRAP, AIFM2, PRELP, ANGPTL2, OGDH, LRP1, PALM2AKAP2, ASPH, SHANK3, NEURL1B,
SOD3, CCDC3, CEBPA, MRAS, VWF, TEK, TMT1A, PC, KCNIP2, ACSS2, CCM2L, PTGER3, ADCY6, PFKFB1, AGPAT2, DEFB132, AHNAK, PNPLA2, ADIRF, SOX18, CYBRD1, GPR146, ABLIM3, LAMC1, CD34,
MEOX1, BCL6B, SASH1, NID1, CES1, PTPRS, ENG, SYNE3, GPIHBP1, TMEM37, EPHX1, MYO1C, KANK3, CD300LG, PLIN1, GNS, CRTAP, SSPN, AQP7, AVPR2, PALMD, ITIH5, LIFR, ADGRA2, CD36,
BCAM, SLIT3, LAMA4, GASK1B, MGST1, RETSAT, TRIM8, CLMP, GLYAT, NHERF2, APLNR, NFE2L1, COL15A1, ADH1B, GPD1, VEGFB, CYGB, ESYT1, ACACB, ADGRF5, C2CD2, SIK2, ADCY4, ECE1, LRP5,
GDPD5, MAOA, FGD5, LVRN, DAB2IP, TSPAN9, CASKIN2, FABP4, LZTS2, CIDEC, ZCCHC24, AMOTL2, TLN1, CCN5, RAPGEF3, PDE3A, CNOT12, ABCA8, SKI, GPX3, DDR2, PDE2A, CD248, BOK, NUCB1,
LDB2, EMP1, EHD2, THRSP, SEMA3G, CALCRL, SERPING1, TMTC1, H6PD, BTBD6, FMOD, CTIF, CD81, EGFLAM, TESK1, LGALS12, SYNPO, GHR, AQP1, SCD, KIF26A, PGM1, CD93, PPARG, C1R,
ATP2B4, DPT, TLN2, TMEM132C, BTNL9, MYZAP, NFIC, PTPRB, CCL14, KANK2, TRIP10, PFKFB3, NOTCH3, PTPRM, ITGB5, FERMT2, GPX4, CFD, MCAM, ASS1, KIF1C, ADAM15, ARHGAP31, PLAC9, GLP2R,
MOCS1, SLC12A4, DGAT2, NOTCH4, PLIN4, ACSL1, DOCK6, RAMP3, FMO2, ROBO4, FASN, ACADVL, AQP7P1, EGFL7, LIMS2, SNCG, MTARC1, AQP7P2, GALNT15, AOC3, TSPAN15, GYG2, PCOLCE2, SORBS1, RBP7
